# abnormal nucleus positioning during vegetative growth

Organism: Schizosaccharomyces pombe
Source: PomBase single-locus phenotype annotations

A cellular process phenotype in which nucleus localization is abnormal in the vegetative growth phase of the life cycle.

Genes whose perturbation gives this phenotype (3):
- crm1 (karyopherin/importin beta family nuclear export signal receptor Crm1): crm1+ (wild_type, Overexpression, microscopy) PMID:9368044
- hsp90 (Hsp90 chaperone): hsp90-G84C (amino_acid_mutation, Not assayed or wild type, microscopy) PMID:18430926; swo1-21 (amino_acid_mutation, Not assayed or wild type, microscopy) PMID:18430926
- ned1 (lipin, phosphatidate phosphatase Ned1): ned1+ (wild_type, Overexpression, microscopy) PMID:12376568

Identifier: FYPO:0001338
Synonyms: abnormal nuclear localization during vegetative growth; abnormal nucleus localisation during vegetative growth; abnormal nucleus localization during vegetative growth
Parent terms: is a abnormal nucleus positioning; is a localization phenotype during vegetative growth
